oculopharyngeal muscular dystrophy
Saccharomyces cerevisiae S288C, Alliance of Genome Resources disease annotations

An autosomal dominant hereditary disease that presents in late in life and is characterized by DYSPHAGIA and progressive ptosis of the eyelids. Mutations in the gene for POLY(A)-BINDING PROTEIN II have been associated with oculopharyngeal muscular dystrophy.

Identifier: DOID:11719
Synonyms: oculopharyngeal dystrophy; oculopharyngeal muscular dystrophies; OPMD; progressive muscular dystrophy, oculopharyngeal type
Parent terms: is a myopathy of extraocular muscle; is a muscular dystrophy
Evidence codes: IEA electronic annotation

Associated genes (1):
- SGN1 (Sgn1p): implicated via orthology, IEA based on PABPN1 (Hsa), Pabp2 (Dme)
